# NHLH1

Organism: Homo sapiens
Source: Harmonizome dataset JASPAR Predicted Human Transcription Factor Targets 2025
Set type: transcription factor
Association: target gene-transcription factor associations predicted using known transcription factor binding site motifs
Measurement: association by computational motif search

nescient helix loop helix 1. The helix-loop-helix (HLH) proteins are a family of putative transcription factors, some of which have been shown to play an important role in growth and development of a wide variety of tissues and species. Four members of this family have been clearly implicated in tumorigenesis via their involvement in chromosomal translocations in lymphoid tumors: MYC (MIM 190080), LYL1 (MIM 151440), E2A (MIM 147141), and SCL (MIM 187040).[supplied by OMIM, Nov 2002] (NCBI Entrez Gene Database, 4807)

Genes (2500):
KRTAP5-7, KRTAP4-3, KRTAP4-11, KRTAP4-6, NAP1L3, PAH, KRTAP4-12, KRTAP4-5, PHLDA1, ATXN2, KCNN3, KRTAP5-2, GLS2, KRTAP4-8, DNM1, CCDC166, KRTAP4-4, H3C7, IER5L, DACH1, CERS1, NRG2, H4C15, KRTAP4-1, STC1,
KRTAP16-1, HOXA13, KRTAP1-5, CCDC85C, POLGARF, ZNF367, SLC9A7, TTC13, ARV1, LRRC26, LGI2, PPP3CA, TMEM229A, EPPK1, MCFD2, RNF228, ZBTB2, FAM133A, FBXO11, FAM174C, ALK, LINC02893, TENM2, KRTAP5-1, DGKI,
BCL11B, JAG2, PLCXD1, KRTAP1-3, SLIT3, KRTAP1-1, IRS1, NEXMIF, ORC4, LRRC47, KRTAP2-3, ST8SIA6, MMP28, F8A3, RORA, NTN4, LRP8, H2AC11, STRBP, CDH2, NCOA3, NPIPA2, KRTAP2-2, BUB1B-PAK6, SHOX,
KRTAP4-2, GHDC, LRP11, ARL4C, DPEP3, USP48, ATP2B4, VDR, POLR1D, FZD4, CHST1, TMEM121B, VTCN1, UBE2L3, NKAIN2, LONP1, IRF2BP2, BACH2, EFNA3, RPS6KA3, UBE2M, HTR7, EIF4A3, ELOF1, CAPN6,
GRID1, RIMBP3C, ZP4, CNKSR3, KRTAP5-4, FREM3, SPAG8, SCYGR3, CBLN1, ABCB10, CD248, ZNF835, H3C13, DNAJC1, REPS1, GPR39, BRD1, UBL4A, RSAD2, FBXO33, THSD7A, MAP6, STK39, FAM78B, KLRG2,
TCERG1L, DOK7, PAWR, GALNT18, SFRP5, ASMTL, KIAA2013, RIMBP3, TEX38, DDHD1, CCDC106, GAS6, QTGAL, PDE5A, EEF1D, EGR3, FRAT2, SLC7A4, LHCGR, KCTD8, SPOCK3, DUSP6, ADAMTS2, EPHA6, PROC,
SCYGR6, IGFBP7, MCC, OPLAH, PCNX4, IQSEC2, SRPX, SLC35D3, ADI1, FAM171A1, EFR3B, CCN2, DRC11L, EDEM2, OMP, ADAMTS17, KMT2C, ADAMTS8, SCYGR1, HID1, TMEFF2, ZNF318, RNF224, ECE1, ADCY5,
KSR2, CRACDL, SLC16A2, USF2, CHKA, HNRNPUL2, PTGES2, SPPL2A, PDHX, GAS1, RTN1, CDKL5, FOXD2, NRG3, APIP, FEM1C, SAA2, ZNF860, ALPP, LRBA, FZR1, PPP1R9B, LRRC37A3, NPPB, JUN,
IRS2, PRR20E, GAREM1, IRS4, TACR1, CH25H, PMEPA1, DNER, RNF166, ZBTB18, PIP4K2A, CCDC169-SOHLH2, PXDNL, GLIS1, LILRA6, TMEM132C, MOCOS, HAGHL, WT1, GRSF1, NCAM2, LHFPL3, GOLGA8M, SETD1B, SPG11,
CHCHD7, FGFBP3, SCT, EXOSC6, MUC6, PHLDA3, SLC22A2, JRK, ASPH, CELSR1, PURG, WRN, FXR2, CIROP, PEDS1, KLHL2, ANKRD44, REEP2, SOWAHB, NOTCH4, CEP104, MNX1, PCDH10, ADARB2, SMIM29,
CTNND2, ZIC5, LIN9, SLC15A4, SPNS1, ARC, TMEM65, NECTIN4, TXNDC11, PIP4P2, PLA2G15, EPX, FGD1, C1QA, HECTD3, FGF20, GABRD, MICALL2, CALML5, IGFBPL1, JAKMIP1, VASH2, TRIM7, UBE2Q1, DONSON,
PLAUR, LINGO4, SH3KBP1, TRIL, DLX2, ALX4, KIAA1549, ANAPC2, NAPSA, NBPF10, ANKMY1, ACVR1C, TACSTD2, YIPF2, INSYN2A, PTPN3, PALM2AKAP2, CLTCL1, STK24, P2RY8, HS3ST5, PARP12, HNRNPD, PDZRN3, PPM1H,
PRICKLE1, GDNF, CD163L1, APBA1, XKR4, CTU2, KLF13, RRAD, CENPX, ANKS6, KCNMA1, GSTT2, MED14, FBN1, RIPK2, FXYD2, OTOP1, SCO2, NPTXR, SCYGR5, GTPBP6, FA2H, NTMT1, UXS1, CLTB,
GRIK4, GRK1, METAP2, TMEM114, LRRC8D, SMIM32, CADPS, NCBP2AS2, SUN1, MYEF2, PDZD2, PVALB, LRRC14, RECQL4, LEMD2, STXBP5, LEFTY2, CLIC4, NOVA1, DMAP1, SGPP2, EIF4EBP3, FAM25G, MAFB, THBD,
ANGPTL2, SEMA7A, KRTAP10-1, NPDC1, RPL15, CABP4, CCDC154, DSC3, MLLT3, RNF19B, ANKRD13C, ADAMTS18, ANKRD13B, SLC22A17, PCYOX1L, SLC39A13-AS1, PHGDH, PIGM, KRTAP10-11, KDM7A, KRTAP5-11, TMEM182, SLC67A2, PSIP1, TTC9C,
TNS1-AS1, KCNA7, ANKRD17, STRC, REV3L, PAQR9, TNFRSF10A, TRAM1, SLC30A1, MKKS, KCNA3, NANOS1, SPDYE10, KRTAP10-4, RAB35, AKAP10, EPB41L2, TOR1AIP2, TVP23C-CDRT4, HNF1A, NBPF11, PCOLCE, SPRTN, TTPA, ING3,
CD93, CHRNA3, KLHL3, TM7SF2, AURKAIP1, CCNK, ADRA2A, MYCBP2, IGFBP3, PCDH7, TXNDC16, ANKRD18B, DGAT1, RANBP9, TWIST1, YDJC, CACNA2D3, ABR, UBE2QL1, PHRF1, CHCHD10, WBP4, CSNK2A2, RGPD8, PDIA2,
PRKCSH, SCFD2, PIP5K1B, SEC14L2, HCRT, KRTAP1-4, RGS6, GREB1, KRT6A, CXCL5, WDR27, SMIM10L2B, TYSND1, ATP5PD, FAM78A, SCPEP1, KLK6, RD3, HRCT1, MTRR, MMS19, SPTLC2, PDK3, MAD2L1, PIK3R1,
SNX33, PANK1, RNF39, DESI2, POLL, SPTB, POLK, GPR135, FAM135B, ATP2B1, PPP6R1, SEMA3D, NADK2, RERE, MAN1A2, CFAP298, CFAP298-TCP10L, USP5, FAXC, TMTC1, PODXL2, TRAP1, TENT5A, HHEX, POPDC1,
SAPCD2, TMEM132E, CPA6, CNIH3, RBM24, FAM111B, GFRA4, CAAP1, XKR6, ABLIM2, SCGB1D1, SFTPB, BRF1, FN3K, OBSL1, ERN1, ZCCHC24, KRTAP17-1, TSPYL5, SCYGR4, TSPY10, NUP210, ELL2, ANKRD36, FHL2,
BHLHE23, CACUL1, ERG28, RFNG, NOA1, POLR2B, ADRA1D, FBP1, ASPNAT, PLBD1, PTBP1, PDCL, SELENON, CST4, FUCA1, NT5DC3, SEPTIN11, SFTPD, PRR18, ENTREP2, FAM53B, SLC38A8, GALP, FIGLA, GTPBP2,
MAD2L1BP, KIAA0319L, BRSK2, ITGA5, HSD3B7, COL4A3, PITX3, SLC12A1, LRRC4, LRRC14B, RGPD6, SIGIRR, GPR17, ANO9, MAP4K3, FBXW4, RPS6KA5, SMIM44, ROCK1, ZNF804B, RNF216, SRSF7, FBXL14, TUSC1, GSPT1,
SLC52A2, LRRC58, HRH3, TLR9, PHAF1, NRN1L, OLFM2, SBF1, GINS1, GPR152, CYRIB, PNO1, PPP1R35, NKX3-2, CCDC69, ZNF319, MATN3, FBXO2, SRRM5, LRRC7, TSTD1, EOMES, CEBPA, KRT76, KAT2A,
CDK20, TNFRSF21, PTPN5, RC3H1, FNDC10, PTPN1, RBFOX1, TIMCC, TMEM255A, ADCY4, CELF5, ADAMTSL4-AS2, THPO, PTPN12, RHOD, ROGDI, ZFTRAF1, RGS9BP, PKN2, DPEP2, BARHL2, ZNHIT2, LRP5, ILDR1, SLC38A1,
FLOT2, TBC1D3I, PHYHD1, SIVA1, KCP, GPRIN1, FGFR1, FAM110A, TNFRSF18, SETD2, CDNF, HES6, ACOT13, TDP2, TMIGD2, TRIB2, SERPINA1, GFY, PTH2, TCF15, PLD6, NR0B2, KCNQ3, SP3, NPHS1,
EMILIN3, PSMG1, KCNH3, HYAL3, SLC22A23, IGLL1, MMP11, NUP62, SETD3, SEMA5A, DPY19L2, OCA2, ST20-MTHFS, CDH15, IL7, MCHR1, TLL2, ENOX1, PABPC1L2A, MYH9, SLC2A13, CHAD, SMYD3, SDF2L1, COLEC12,
PWWP2A, KCNJ11, USP33, ENTHD1, RICTOR, DTNBP1, SH3GLB2, AMFR, PTPRT, DMRTC1, GLI4, TMEM158, IL15RA, DHX33, C2CD4B, TRIM52, PHF21A, RAPGEF5, POLR2J3, SPPL3, MBD1, KRT14, MAP3K9, PCDHA4, CLSTN1,
CHST9, NMU, ANKS1B, NPIPA3, ELMO1, GAB3, NDUFAB1, SLC7A11, PARP3, MXD3, ETV3, CYP2R1, CAMSAP3, ABCC4, SPOCK2, EPS15L1, RYK, PYDC1, IZUMO4, POTEA, SAMD1, FTCDNL1, RRP1B, ANKRD50, CHD6,
PROM1, MYMK, GMPS, SNAP91, LRIG1, STK4, ACVR1, CFAP90, PRPH2, CMTM2, LTBP3, NCALD, ZBTB11, NLRP3, HOOK3, HNRNPU, BCL7B, DHRS13, CLEC14A, FAM246A, PAQR7, HCFC1, ACE, LBX1, CALY,
ICMT, TRPV3, CENPVL2, USF1, TTF2, LIMS2, IPMK, IFT70A, SLC25A6, GALK1, PABPN1L, SACS, BCAM, SLC27A5, ANKRD34B, CHIC2, MFHAS1, PRKCB, ACAN, AMER1, VIPR2, CNRIP1, LAMA2, SZRD1, BTG1,
TTC9B, AFF2, SYCP2, ARFRP1, FRMD3, DNPH1, LGR4, PPM1F, MCTP1, B4GAT1, PLXND1, SSX2IP, PLAG1, LPCAT4, GSC2, SOX3, EIF4E1B, PAG1, SPC24, ITGB8, MTM1, VTA1, CBX4, USP9X, IER3,
GADD45GIP1, STAU2, ABTB2, SETX, VGLL3, DENND5A, CPT1A, SYN1, MYO19, ANXA8L1, TACR3, ZNF598, NPW, TMEM52, VPS26C, DNASE1L2, NSMCE4A, THAP2, CADM2, FKBP5, CBFA2T3, MICU2, JAG1, CEP76, ST8SIA2,
NES, PTPRS, MRPL14, SOX15, CACNG5, ACTN3, ZDHHC24, SCYGR7, IRF2BP1, ANAPC1, KRT80, CSNK1D, FAM220A, SMIM10L3, CUEDC1, GOLT1A, TALDO1, MICAL3, RCVRN, TMC6, TRPC4AP, ANKRD37, MRPL40, LRRC3C, CACNA2D4,
KRTAP12-2, GPS1, VPS54, NAALADL1, TMA7B, MOGAT3, B4GALT2, DMPK, PIK3R5, KCTD11, CGB1, RAPGEF1, TAF10, LCE3A, ITGA8, LMF2, CRELD1, ORMDL1, SLC6A4, SAMD5, SRPK3, KRTAP10-3, PRSS12, PLEKHG5, LNX2,
EBF1, MMP17, PIKFYVE, ZZEF1, MAPK8IP3, KIF21A, LAMA5, ATP4B, BARD1, TIRAP, BTBD17, DHFR, VPS72, DSCAM, TELO2, TRMT61A, APOB, LMTK1, GLG1, MTMR7, C1QL3, HOMER1, H1-3, NGB, ADGRG6,
GNG14, PDE10A, TRIM62, DDX24, IFI27L1, CDRT15, JAKMIP2, SDCBP2, TKT, TMEM221, LINGO2, RIPK4, ASTN2, RPL32, PARP1, FGF5, SLC6A20, UBL3, SLC25A23, SNX4, CLIC3, ZDHHC3, NPY4R2, DRD1, SPSB3,
MMP16, EXOC2, NHLRC3, FBXO44, MRPL41, SFTPA2, GRIK3, PXDN, PDF, TUBA3E, BRICD5, PCNX2, BBS9, XPO5, TSPAN32, TREH, ABHD12, SH3RF3, KRT24, HERC3, NBEA, COA8, NMRK1, MYO7A, TTBK2,
SHISA2, FBXO5, CADPS2, B3GNT4, CDC25C, AKAP8, CPSF7, SDHAF2, DOCK11, PANX3, EXOC8, TTLL7, SSBP2, SPTY2D1, SYNJ1, VMO1, ATAT1, AJM1, EFNA4, GUCY1A2, WDFY3, USPL1, GEMIN6, FCRLB, MPHOSPH8,
CCDC158, SYT13, MANSC1, PGAP1, FAM171A2, PIGF, CILK1, C1QTNF2, INPP5E, CENPV, AP1S3, CYP51A1, PANX2, CCDC33, DDX28, MAP3K15, DACT3, MARS1, DRAP1, CORO2B, COCH, ZNF557, NAA80, SLC30A2, KRT6B,
EPHA5, LTO1, KRT85, FOXP2, ADGRG5, ITGB7, RHBDL1, GTPBP3, SEMA5B, ZNF219, DGCR6L, CRTAC1, NR3C2, CARMIL3, NR0B1, FOXS1, BCAP31, ZNF688, TIMM13, CIAO3, LYPD3, SERINC4, H2BC4, ANKRD28, PERM1,
OVCA2, GNPDA1, ZNF423, ABCA3, SCARF2, RAB4A, PHOSPHO1, MAPRE2, DCAF12L2, PPP1R1B, BRD4, DUT-AS1, ARF3, KCNK9, PATZ1, TRIM35, PTK2B, RELA, CLDN1, CLDN16, FSTL4, RASGEF1A, ATP8B1, LMNB2, RASEF,
SREBF1, SARAF, CCDC40, PPAN-P2RY11, ARF5, IHH, ESYT2, ZNF177, STXBP2, SLC35D1, UFSP1, DGCR2, DLG5, ZNF777, TM9SF3, MYG1, MAGED4, NCAPG, IQSEC1, GPR27, ITGA3, KRTAP19-2, SNAPC4, ZNF443, LNX1,
BOD1L1, DOCK7, PSME4, BAIAP2L2, COMMD7, ZNF878, KCNC1, HMGN2, IL20RA, NOL4L, CD99, B3GALT1, RAB4A-AS1, CYB5A, SLTM, CUL2, TUG1, HSPA14, MSANTD7, MAPK12, ADGRL1, NUDT4B, PLXNB1, SVEP1, PIK3CB,
HNRNPC, FXYD6-FXYD2, ZSWIM6, ZNF680, SEC14L3, SHC2, AMPH, NBPF15, POU4F1, GNA14, LRRC23, ODF2L, TRIM33, SSTR5, TENT5B, NBPF20, SLC7A10, KLHL13, NUFIP2, BEX2, SALL4, FOXF1, FBXL8, PDZD8, KIAA1549L,
MOB3A, ZNF197, EPB41L4B, ZZZ3, KYAT1, DHCR24, KCNG1, RCAN2, PPP2R3B, MYO1E, BAZ1B, MIPEP, KCNK12, TARBP1, RPL7, H2BW1, PAX1, VOPP1, UPP2, LNP1, TOMM70, ATXN1, LNPK, WIPI1, HGFAC,
LONRF1, KRTAP10-6, MOGAT2, ANK1, ISL2, OPRK1, PKN1, AKR1B10, CPA1, MTMR12, NOVA2, BPGM, SS18L1, LRIG3, FBXO36, PPP1R14A, FBXL17, C1RL, PIAS4, GNAI1, RAB11FIP1, MOGAT1, BARX1, SPATA17, UBTD1,
ZMYND10, OGFRL1, TMEM184A, RBM39, FBXL15, GRINA, DNMBP, CFAP97, PHTF1, PLD5, AGAP5, EPHA4, KCNK17, SIX4, RBMS1, QRICH1, KLC4, ZFAND4, TMEM187, NPHP4, LGMN, ANK3, RGMA, SFPQ, HMX1,
KCNG3, TTLL10, CMTM4, MUSK, DENND5B, LOC102724428, EIF4G2, TNIP2, KLHL35, ZNF316, ZDHHC14, ANKRD65, CNBD2, FAM20A, TARS3, IFT70B, TJP2, CTRB1, USP42, SYDE2, CHSY3, P2RX5, EGFL7, CIMAP1D, ATP13A1,
KBTBD3, CDKN2AIP, FBXO42, CYP26B1, HIBCH, TMEM243, POU3F1, TMEM117, MRPS34, TRAPPC3, OTUD7A, RUBCN, COG8, LRRC75A, EPOR, CAMK1D, MARCHF4, FOSL1, SPINK9, CARS1, REEP5, TCL1B, DDTL, PPP1R13B, LONRF2,
HES5, RASL11B, RSPO3, PADI6, ADM5, ERO1B, IL27RA, CDCP1, ZIM2, PEG3, RPUSD4, SIRAL1, PAPLN, TAF11L7, CLIP2, PPP1R3B, DDX51, NOC4L, TMEM25, SLC26A8, ZNF281, OGFOD3, ADAD2, MACROD1, LRFN4,
LRRC32, ITPR2, CEND1, JAKMIP3, VPS28, SPTBN5, ARHGAP35, ULK2, DENND3, THSD8, SOHLH1, FAM193A, SUMF1, CHPF, PITPNM3, FCHSD2, SEMA6B, OTULIN, TJP1, DOCK10, FAM124B, CCND2, RNF187, CAMSAP2, SEL1L3,
HPS4, SHMT1, TTC31, MRGBP, CREG1, GAB2, AK1, WNT10A, AQP12B, SNCB, CPOX, TEX15, PRKCA, ATP5ME, VEGFB, PKP1, ETNK2, KCNE4, OGDHL, ZBED5, ARTN, PRKACB, POMZP3, NDUFB8, SLC26A6,
NGF, VAMP1, HECTD4, CENPS-CORT, UCMA, DNMT1, S1PR2, CHRND, KRTAP13-2, PTK7, ELOB, PGGHG, PLD4, COL4A1, IDH2, SRMS, ALOX12B, DUS2, JMJD8, ADAM11, ZCCHC12, CLSTN2, GADL1, B4GALT5, CPVL,
ZNF239, DYRK1B, MRPL30, POLN, HAUS3, ADRB1, CLDN3, ABCA2, WEE2, DENND11, USP24, MPO, CCDC89, MGAT5B, ZNF250, AGRN, SF3A3, DNAJC3, PROSER1, DCHS2, SEZ6, MAGI2, CHDH, SNX3, OSBPL7,
DBH, ZNF823, RUFY2, PTF1A, ECSCR, CD8B2, GRIN3A, SND1, RP9, TRIM37, COLGALT2, MEGF10, KLHL11, OGG1, RHEBL1, PDSS1, SLC43A1, CDKN1C, SLAMF9, CAVIN3, MMP1, PKD2L1, GCLM, KARS1, CCER2,
TRAPPC10, FTHL17, NCBP2, RAB6B, BCL2L10, SLC1A5, TFRC, TMEM131L, AGXT, FNBP1, RASSF10, SCYGR8, ADAMTS5, MUC2, HCAR1, RALGPS1, DENND2D, COL4A4, GIPC1, CPZ, FAT1, F8A1, F8A2, WEE1, TRIM47,
GNG3, SLC12A2, CYB5D2, PRR36, FNIP2, CLPTM1L, PEX6, SLC41A2, FAM76A, GJA3, SLC24A4, D2HGDH, FBRSL1, AK8, PRDM6, UBAC1, PGLYRP1, BAG5, PTPRJ, ANKLE2, SULF2, SLC7A14, RASD1, CDH12, GARIN5A,
ARGLU1, PRSS21, TERT, DISP2, MEMO1, PHETA1, SDC3, AGPAT2, DNAJC25, DNAJC25-GNG10, PUDP, CTDSP2, VSIG10L, OSGIN1, TARP, SLC4A11, TMEM238L, MARCHF6, SLC35D4, MAGI3, TRIM25, SPDEF, STXBP6, SIGLEC8, SAMTOR,
RND2, AIF1, PGA4, TRA2B, H2BK1, EN1, MPST, CAPRIN2, KRT75, IL4I1, TTLL11, SSTR2, EFNA4-EFNA3, TTC6, CAB39L, QSOX1, ITGA11, ZNF792, LHX6, KMT5B, FGF19, USP12, BCAR3, RNF170, MSANTD2,
CNBP, POLE2, METAP1, SGSH, DGKZ, TESC, TAPBPL, ARFGEF1, ANOS1, CDKN2A, PINK1, DCLK3, WWC2, TBL1Y, SMARCC1, NPFFR1, DDX41, RPP25, ZMYM5, RPL35, LDOC1, DNAAF3, MDGA1, LGALS9C, PLEC,
DLEU7, H2AC19, ASB16, PDCD7, LENG9, CARM1, C1QTNF12, CDH17, CRYBA2, NANOS3, OPALIN, TLX3, COL6A1, OSTF1, TBCC, GTF2IRD2B, KMT2E, CDYL2, QDPR, HPSE, DDX19B, AARS1, AK5, HES4, KRT32,
PDGFA, ABTB1, UGGT2, CLASP1, IGSF9B, ZHX1, SCYGR10, LAPTM5, AKIRIN2, EPHA1, CASTOR2, SCARF1, SHB, LHB, ATP8A1, LRPAP1, ANO8, S100A9, NEFL, MPP3, DMKN, PLA2G6, TMEM38A, BCL6, EFNB2,
CXCL16, MAP7, ERLN, HIVEP3, CACNA2D2, TBC1D16, RBMY1D, SSH3, NEK10, MTUS2, RPRM, COX19, EFCAB14, XPA, TAF5L, TBC1D3G, KCNS2, INPP5A, CDIPT, SCAI, WASHC2A, ISM2, TNFRSF10B, GNPTG, GABBR2,
NXPH4, ADAM33, NIPBL, TET3, NOM1, ADSS1, EGLN1, KRTAP12-1, TEF, GBX1, F13A1, CSTB, SLC1A2, TXNL4A, SMTN, E4F1, APOL2, TMTC4, DLGAP3, SSH1, SMIM43, UTY, KRT6C, DCUN1D4, SUPT20HL2,
RGS11, HOXA11, POLE3, KIF22, INAFM2, CNTNAP3, HACD2, PKP2, RBBP7, PLA2R1, TOR2A, INHBA, ASGR2, PPP1R14B, TAOK2, PES1, PRXL2B, PLEKHG4B, SVIP, NUP43, SLC39A11, TRANK1, PHACTR3, LMX1A, RETREG1,
GMCL2, MIIP, ACTR2, SH3RF1, RAPSN, FNDC11, KCNB2, SUSD2, PRDM16, BLOC1S6, SELENOS, MORC2, EPHB2, NFAM1, ALDH1A3, FIGNL2, IL1RAP, FAM120C, TMX4, FGF4, FBXW7, PPP1R3D, LAMP1, CALHM1, BAIAP3,
EHMT2, CHD7, MTCL2, AK3, SCNN1G, RASSF7, CA7, SIGLEC11, PSAPL1, SPTBN1, YBX2, MISP3, CAMK2G, SACK1F, NMI, GFRA3, COL23A1, DHX34, KIAA0319, ATG4D, PGAM4, TSR3, MBD3L3, INO80D, HELT,
SACK1H, SNX19, RASSF2, CEP170, UBE2G1, PDCD2, NFKBIA, ZNF473, DNA2, CALML4, C6orf89, GABRB3, IKBKG, PCDH8, ZXDC, ZNHIT1, ACYP2, ADAP1, UNC5C, TRIM67, LINGO1, AGPAT5, SEMA3B, PDE1B, GABPB1,
CLDN11, CCDC83, FBXO41, TMEM61, MED9, PBRM1, SLC49A4, UROD, KANSL1, CTSD, MEGF6, PTGER3, TGFB1, LRCOL1, DNAAF9, CLEC1A, DUSP7, TSC22D4, ZNF442, RRP9, PTGES3, APLN, LYNX1, LYNX1-SLURP2, ANKRD11,
ZNF277, BTBD9, CAMSAP1, USP2, MOB3B, VSTM4, ESPNL, ABHD16B, SCD5, PIEZO2, RAB6D, CDK9, SAR1B, WDR53, ZNF487, LZTS1, RBMY1J, PITPNA, IL34, CPT1B, SCN4A, WDSUB1, SLC9D1, POLG2, BMP7,
MYCBP, HCFC1R1, ZNF25, HECW2, FRMPD3, OLFM3, DRC5, NAAA, BRD9, TRIP13, MRPS25, ZNF521, EVPLL, MEX3D, ANKHD1-EIF4EBP3, NOL7, MADCAM1, NAP1L2, NKRF, HAGH, ECI1, ABL2, HOXB9, SVIL, FHIP1A,
SLC45A4, HAND1, RNF157, GATD1, ASCL2, ATXN7L3, HERC1, TMEM86B, CCAR2, PITX1, ROM1, MTHFR, LIN54, SF1, SLC12A4, ZNF174, CNTN3, TMEM130, CCDC187, GRIK1, SIGLEC7, PEMT, SERF2, PIK3C2B, TMPRSS4,
DNAI3, LGALS3BP, FOXA1, SDCCAG8, FBXW2, CEBPB, ANKHD1, TMEM44, PER2, SIL1, ARHGAP22, USH1C, HACE1, CDPF1, U2SURP, RGPD3, KDM2A, CNIH1, TENT5C, LIMD2, FAM89B, TMEM239, ANKRD31, ANKRD30A, FUT7,
FAM162B, P4HA1, TMEM47, RASGRP2, MESP1, PRDX5, ADAM23, KDELR2, EFNA1, PYGO1, SUSD4, GBGT1, DPY19L3, KLF3, ALKBH2, LRRC56, TXN2, ANP32A, PARG, APOO, EBF4, TLE1, PDE2A, HS3ST6, CNN3,
NOTCH2NLB, PPTC7, SHISA9, HS6ST1, QTMAN, NPSR1, NOL3, GLRX2, RSPO2, GABRA3, RGS8, MFSD6L, VWF, PFN3, TMEM203, NDOR1, RARRES2, FKTN, LDHAL6A, CENPVL3, YPEL5, XPO7, NSUN5, LPIN2, IL22,
SPIN3, TCIRG1, MAP7D1, VAX2, AK7, ADCY6, RNF144B, MAP3K5, RTBDN, LRP12, TOLLIP, CPEB4, SLA2, CTNS, TONSL, NEUROG2, TCFL5, BHMT2, POU2AF1, FURIN, COLEC11, CCL21, NME3, MAN2C1, SAXO1,
RRAGA, F2RL1, HS2ST1, KRT78, H2BC17, ZNF205, GPX1, NIPSNAP1, POLR1A, MSANTD1, JUND, TGFBRAP1, NCAPD3, RBP7, RPL30, ANXA11, SPON2, LRP3, FAM193B, GNGT2, DOCK9, FBXL20, KBTBD7, WDR97, HEXD,
CCT8L2, ADRB3, CTRB2, GSK3B, WNT4, FAHD2A, KAT2B, GNAZ, CD1D, RAB3IL1, SMC6, GNAQ, CNOT6, HCN1, SLC25A4, ZNF652, USP32, GPR155, FFAR3, NHSL1, KHK, TMOD1, ZMAT3, FRMPD1, UGCG,
ACSS1, ADARB1, SOX11, KCNG4, SFRP2, GPR20, MFNG, KISS1R, ZGLP1, MORN1, BCAT2, ZNF503, LSM14A, SRRD, CMTM5, CAND1, CES1, NXPH3, RER1, RFPL2, SYT3, CIMIP2A, SOCS1, ZNF138, PNLDC1,
SLC47A2, GNB1, DRC4, MED15, ACTL7B, ZNF70, BTNL9, GLT8D1, ANP32B, SCGB3A1, VPS16, SSTR4, SCRIB, WAC, ZNF19, RAB40B, NTRK3, NTNG2, IL1R1, CSGALNACT1, CCDC88B, CST5, PPA2, CST2, CASP4,
TMTC2, GCM2, RFK, MORN3, SHARPIN, SPACDR, ACSL6, TMEM192, TMEM129, HELZ, UNC119, H3Y2, USHBP1, FBLIM1, SHC3, ANGPTL6, FCHO2, MINDY3, FAM217B, ROPN1B, SULT2B1, MYZAP, ATP6V0C, PTPN21, CYB561D1,
USP6NL, TUBA3C, LRRC75B, HSF4, RAB33A, ARFGEF3, PPP1CC, MED13L, MCOLN3, IFFO2, SBK3, NPY1R, AP5B1, PABPC1L2B, LRRC25, RALGAPA2, UQCC3, CLDN19, GAL3ST1, RNF138, SORT1, KDM4B, MAP2K3, PRR22, SLC35B2,
CORO6, SESN1, CEP57L1, DOCK3, SFTPA1, CCDC141, IL2RB, NHERF1, RNF113B, EEF1AKMT4-ECE2, MBOAT2, GRTP1, PTGES3L-AARSD1, PTGES3L, RUNDC1, ARID3A, ECSIT, LYSMD4, TRADD, TBC1D4, COL18A1, PTK6, TOB1, PDLIM1, MED26,
VILL, SYT8, CERS3, VPS13C, WDR86, OR10T2, CEP126, HSPD1, CRPPA, CPXCR1, GPR12, SOX9, SLC18A3, SMKR1, NAPRT, COPS7B, RAB23, KRTAP23-1, NAA25, CST11, PXMP2, BAZ1A, OSBPL11, GPR139, HDGFL3,
ANKRD63, GRM5, KRT16, UBE2E1, ISM1, PPP1R3E, CSRNP2, PPP2R5E, EDN3, HTR5A, NPTX1, VTN, TNFRSF14, PRPS1L1, ZNF697, IFNGR2, SLC9A2, RBL1, DEXI, NDUFB6, WDR38, IGFBP5, KIF13A, ABTB3, ARHGEF16,
OSR1, EEF1A2, CCDC25, SYNE1, MIS18A, PTPRG, ATP6V1C2, PACSIN3, POF1B, SAP25, KIF3C, TMEM245, CCDC144A, PRIMA1, PSMB10, PYCR1, MTNAP1, CD7, PCBD2, CLBA1, MYO1D, UGDH, MTG1, UQCC2, HMBS,
NOD1, INTS1, ZNF45, ADA2, ARL8A, UBE2W, CCDC78, NKX2-3, F5, SMIM14, GTPBP4, STAM2, IZUMO2, SLC1A6, ANXA5, KRT81, ZNF43, FOXQ1, CAMKK1, RNF223, ZBTB25, SCX, CCDC102A, KRT83, RAB3B,
TMEM14B, BTC, DEPDC1B, EPC2, EPB41L3, GLRX3, SNTA1, RNF103-CHMP3, IMMT, NPAS2, ARHGAP9, ACD, ACOT4, CGB7, IL17RB, ACOT9, RIN1, UNC13A, KRT34, CALR, HS3ST3A1, JMJD1C, BTBD1, MYO5A, CFAP100,
TRMT10B, BSN, SLC25A37, VCPIP1, PDIA5, GPR151, DLL1, LIME1, HSFX1, ZC3H12C, LRRC8E, C2CD2, PDE9A, PNMA8A, UTP18, CPNE2, SCAMP3, SLC29A3, RAB3A, ADAMTS16, AKAP7, LGI3, CTSE, LRRC45, SMG6,
CLDND2, HDAC9, DACT2, SCAMP4, NUDT5, KIF26B, GRM2, ANKRD10, PGA5, ZNF74, STUB1, NDST3, USP3, CEP131, MRI1, MYO18B, ABCA5, CD320, SACM1L, CCL17, SUCLG1, SLC26A5, SIGLEC5, OTUD1, RGS2,
NHP2, RAB20, HARBI1, ANGPT4, CKB, TTLL2, RNASE7, PREB, PLA2G4F, MAT2A, SLFN5, GSTT2B, CARD16, VSIG2, MYBPH, EOGT, ATP6V0A2, ACVR2A, RBFOX3, SCAF1, AKIRIN1, ZNF232, CDC42BPG, SHISA8, FIRRM,
CGREF1, GALC, NINJ1, APOBR, PHF13, ICA1, PABPC3, WWC3, PNMA6A, PTCRA, DNAJC4, MRPL23, CAB39, MBD5, DFFA, GSAP, UACA, CHCT1, NKD2, C1QL2, SP7, PELI1, INPP5F, NARS2, KLHL21,
NUDT22, LHX2, VCP, RABL6, GDE1, LIPT2, SERPINB1, PPY, POMK, PAEP, TMEM179B, KIAA0040, ARPC5L, SEC16B, FBXL22, AAR2, PLK3, DDRGK1, ZNF417, CCDC122, VAV3, NLE1, FBXO21, KRT2, TREML2,
TSPAN12, SERPINB8, MYOCD, NPY, PROM2, ZNF740, FAABTP, VASH1, UBQLN3, NELL1, MYOC, EXPH5, SPRY2, SLC11A2, DBX2, JAZF1, ABCG5, CAMK2A, SUMO1, FAM120B, SLC35E1, CDK3, VAV2, TRARG1, RUMY1,
NOL9, CT47B1, LCAT, CAMTA2, NEURL2, CPHXL, GADD45A, PGAM5, SLC25A24, DNAJC5, LRRC34, LRRC1, BCAR1, AJAP1, SHROOM1, ZNF799, NBPF1, DCAF16, TMEM278, LSM14B, HEG1, THEM6, UCN, S100A6, CHRM4,
ANKRD52, FMN1, ADGRA3, CEP350, TUBB4A, LMBR1, SLC13A2, DDIT4L, CDA, GPBP1, TBC1D3, TBC1D3B, SMG5, TMEM79, TAMALIN, HJURP, ELL, NABP2, NUCKS1, PNPLA3, LRATD2, NOMO2, PCF11, KRT33A, P3H3,
COX6C, ACAP3, ANPEP, KCNH1, SPATA1, HGH1, RIC8A, BET1L, HHATL, REEP1, AXIN1, MALT1, GSC, MAPDA, DNAJB1, MN1, NEK8, CFAP20, GLP1R, GJC3, TAGLN2, TRIM4, POMGNT1, SDC1, COASY,
ZNF563, PTPRN2, DCAF12L1, BUD13, TMEM101, MIF4GD, GPR137C, PRG2, PRELID3A, PARP14, GRM4, ABLIM1, GPR180, SV2C, TMEM265, GRID2, FRMD5, YWHAG, FITM2, ARHGAP30, ZNF606, SPATA12, NRIP2, TACC3, MTCH2,
PLPP1, PDIK1L, GTF3C4, KCTD10, UBE3B, PITHD1, NOL12, ZNF704, TAC4, BAHCC1, CERS6, SCAP, VAT1, PKLR, KRT86, RFX6, CREB1, PCSK1N, THAP8, TENM4, RAB22A, FSTL3, CHERP, STOML1, PML,
RBMY1B, LIN7A, PPP1CA, VPS36, IL9R, ANKRD40, PIP5KL1, INPP4B, TRHR, RPS29, GNB4, DUSP3, KBTBD6, DCHS1, CRKL, CALML6, CALCOCO2, DDX56, HAAO, POM121C, NDUFS2, FRZB, GP1BB, CDK5R2, IL17REL

Link: https://ncbi.nlm.nih.gov/gene/4807
